5S rRNA binding
Homo sapiens, Harmonizome dataset GO Molecular Function Annotations 2023

Interacting selectively and non-covalently with 5S ribosomal RNA, the smallest RNA constituent of a ribosome. (Gene Ontology, GO_0008097)

Link: http://amigo.geneontology.org/amigo/term/GO:0008097
Set type: molecular function
Association: gene-molecular function associations from curated gene annotations
Measurement: association by literature curation

Genes (9):
GTF3A, MDM2, MRPL18, NOP53, RPF2, RPL11, RPL5, RRS1, TST
